POU5F1 (POU class 5 homeobox 1)
Homo sapiens, ChEA3 tissue library, cervix

Content: genes co-expressed with the factor in samples of this tissue

Co-expressed genes (300):
PCDHGB8P SCML4 RP11-612J15.3 FFAR4 LILRB1 ZNF962P RPL21P42 PSME2P2 CYP4F8 UTY STAR VMO1 SERPINE3 C2orf80 AOC4P VSNL1 TLR1 RP11-209M4.1 AC012454.4 AC005086.1 MRLN AC009961.2 RP4-576H24.2 RP11-466F5.3 AL049794.1
B3GNT6 AP000281.1 LDLRAD1 EPSTI1 AC006445.7 RP11-403P14.1 CCR5 RPS12P18 TREML4 LURAP1 LILRB2 RP1-181J22.1 CTC-539A10.7 HMGN1P10 LILRA3 TDRD6 CAMTA1 RP11-496H15.2 RPS18P13 MRPS36P1 PRSS55 S100Z LILRA1 FTH1P10 RP11-231P20.2
TMEM169 CTD-2073O6.1 CASS4 MNDA UNC79 CCT6B RPL21P126 CH17-60O17.11 IGHVII-44-2D B2M MEFV LYL1 ANKRD22 NMI PLA2G2C PDLIM1P4 C3AR1 CASP1 EAF2 CHCHD7 ELMOD1 AGMO BTLA MDH1B TNFSF13B
EEF1A1P17 MAP3K13 RP11-365F18.3 GBP4 ARHGAP25 SRGN RP11-331G2.6 TRIM73 RPS12P21 AC092155.1 GVINP1 HSP90AA2P SIGLEC10 QTMAN RP11-26H16.1 RPS18P12 LYZ ADGRD2 RPS27AP3 TSPAN10 APOBEC3A XXBAC-BCX360G3.2 XXBAC-BPG554J19.2 CLEC4A APOBEC3D
EVI2A PIK3AP1 SRP19 PTPRC COXFA4L3 LRRC37A9P CFAP221 RPL34P18 FRMD1 GCA PTMAP8 CLECL1 LPAR6 MILR1 PARP11 PLA2G7 SELL TATDN3 SFT2D1 HCK CPA6 ZNF626 GBP1 TRPM1 IDO1
ATG3 CTC-281F24.3 SCAPER MEIKIN GBP5 LYPD5 NPL CTD-2192J16.15 ZFP3 SAT1 IRAK4 PLEK LGALS4 CD86 LCP1 FPR1 UNC13C ZNG1B SGK3 FAR2P3 CD84 PLAC8 RP11-153M3.1 IL10RA PRAM1
AC025750.7 RENBP GIMAP5 HSPE1P7 BSND PID1 Z97634.3 CHST7 CLEC2B CYTH4 PACRG CCNH TXNP4 ARG1 RPL6P2 CCL8 CD48 FAM74A4 RP11-157G21.2 GIPR RP4-756H11.5 CCN6 ANGPT4 MANSC1 SIGLEC9
MRPS33 MYO15A RNASE2 LRRC37A7P FCGR3A IQGAP2 DEFB1 RP11-221H10.2 RP11-208P4.1 JAML AC005752.10 CLEC7A RSAD2 RPL21P4 CSMD1 PECAM1 CLEC4D FGF23 RP11-113C12.2 F13A1 CYRIA PTGER4 RP11-466F5.4 CTB-159G17.3 ST8SIA4
FPR2 CCL18 TRGC2 TREM1 NAMPTP1 IRF8 CLEC4E GMFG TPMT CTD-2521M24.4 DYNLT1 MYO1F PDE6B TNFSF10 LILRA5 TANK SINHCAFP3 IKZF1 RP1L1 GIMAP7 SNX10 FYB1 MRPS18C MYL12A RP11-812I20.2
GBP2 ACTL11P RNF13 RPL21P110 FPR3 EVI2B MS4A4A GPR18 CSF3R CYB5A ZNF527 DNAJC15 RPL21P13 FBXO6 MRPL33 ACSL1 AC138645.2 ZNF665 GABRA4 CD209 ATAD3C LIAS HSCB G0S2 SCLT1
NT5C3AP1 HTR7P1 FCER1A ZG16 FGL2 FDXACB1 AC007906.1 MS4A6A P2RY13 TCN2 S100A12 RP11-597G23.1 RNASET2 UBE2B BHMT2 CXCL16 CXCL10 RPL26P31 PABPC3 AC073610.5 EEF1GP5 PTPRE RP11-366M4.2 RPS3AP49 RPL23AP16
SPINK1 ZNF568 CARD16 LYN LY96 ESCO1 BNIP3P37 HLA-DPA1 SS18L2 RPS27AP1 SPATA1 RPL34P26 TASL GPR12 TFEC MAP3K7CL RPS4XP2 CD53 IFNGR1 LST1 IGSF6 CKLF-CMTM1 WBP4 GIMAP4 CYTIP
